Relationship between glutathione and NADPH
Rattus norvegicus, Wikipathways, Enrichment Map gene sets

Identifier: WP2562

Genes (48):
- Gstp1 (glutathione S-transferase pi 1)
- Tp53 (tumor protein p53)
- Pgm2 (phosphoglucomutase 2)
- Bax (BCL2 associated X, apoptosis regulator)
- Aldoa (aldolase, fructose-bisphosphate A)
- Pgam2 (phosphoglycerate mutase 2)
- Gpi (glucose-6-phosphate isomerase)
- Rpe (ribulose-5-phosphate-3-epimerase)
- Ugt8 (UDP glycosyltransferase 8)
- Gclm (glutamate cysteine ligase, modifier subunit)
- Pgls (6-phosphogluconolactonase)
- Anpep (alanyl aminopeptidase, membrane)
- Gapdh (glyceraldehyde-3-phosphate dehydrogenase)
- Ugp2 (UDP-glucose pyrophosphorylase 2)
- Gsn (gelsolin)
- Gsr (glutathione-disulfide reductase)
- Alox5 (arachidonate 5-lipoxygenase)
- Ugdh (UDP-glucose 6-dehydrogenase)
- Txn1 (thioredoxin 1)
- Fth1 (ferritin heavy chain 1)
- Dffb (DNA fragmentation factor subunit beta)
- Gss (glutathione synthetase)
- Tfr2 (transferrin receptor 2)
- G6pd (glucose-6-phosphate dehydrogenase)
- Tfrc (transferrin receptor)
- Rpia (ribose 5-phosphate isomerase A)
- Pklr (pyruvate kinase L/R)
- Map3k5 (mitogen-activated protein kinase kinase kinase 5)
- Dpep2 (dipeptidase 2)
- Taldo1 (transaldolase 1)
- Nnt (nicotinamide nucleotide transhydrogenase)
- Eno1 (enolase 1)
- Ptgr1 (prostaglandin reductase 1)
- Dffa (DNA fragmentation factor subunit alpha)
- Pgd (phosphogluconate dehydrogenase)
- Tkt (transketolase)
- Cdkn1a (cyclin-dependent kinase inhibitor 1A)
- Kif1b (kinesin family member 1B)
- Mapk8 (mitogen-activated protein kinase 8)
- Gck (glucokinase)
- Ltc4s (leukotriene C4 synthase)
- Pfkl (phosphofructokinase, liver type)
- Casp3 (caspase 3)
- Pgm1 (phosphoglucomutase 1)
- Nqo1 (NAD(P)H quinone dehydrogenase 1)
- Fas (Fas cell surface death receptor)
- Abcc1 (ATP binding cassette subfamily C member 1)
- Ftl1 (ferritin light chain 1)
